Organism: Mus musculus
Source: Enrichr library MGI Mammalian Phenotype Level 4 2024
Set type: genes associated with a phenotype
Resource: http://www.informatics.jax.org/

Genes (19):
Abcb1b, Btnl2, Fermt1, Ffar2, Gnai2, Icam1, Il10, Il10rb, Il2, Il2ra, Jak3, Mir10b, Muc13, Muc2, Nfkb1, Raph1, Slc12a2, Tgfb1, Trp53inp1

Gene set: Large Intestinal Inflammation MP:0003304
